BEND3
Homo sapiens, miEAA, NPInter mature

microRNAs (20):
hsa-miR-1182, hsa-miR-1265, hsa-miR-128-3p, hsa-miR-1287-5p, hsa-miR-144-3p, hsa-miR-155-3p, hsa-miR-16-1-3p, hsa-miR-186-3p, hsa-miR-204-5p, hsa-miR-20a-3p, hsa-miR-2113, hsa-miR-216a-3p, hsa-miR-26a-1-3p, hsa-miR-26a-2-3p, hsa-miR-27a-3p, hsa-miR-27b-3p, hsa-miR-3681-3p, hsa-miR-378b, hsa-miR-378c, hsa-miR-4279
